GO term: cell differentiation involved in kidney development
Species: Mus musculus
Database: Gene Ontology annotations
Description: The process in which relatively unspecialized cells acquire specialized structural and/or functional features that characterize the cells of the kidney as it progresses from its formation to the mature state.
Identifier: GO:0061005
Parent terms: is a cell differentiation; part of kidney development
Child terms with annotated genes: epithelial cell differentiation involved in kidney development (39); mesangial cell differentiation (7); DCT cell differentiation (1); kidney interstitial fibroblast differentiation (2); mesenchymal cell differentiation involved in kidney development (7); renal vesicle progenitor cell differentiation (1); kidney smooth muscle cell differentiation (1)
Aspect: biological process
Evidence codes: IGI genetic interaction; IMP mutant phenotype

Genes annotated directly (3):
- Ptch1 (patched 1): acts upstream of or within, IGI with Gli3 (occurs in primitive collecting duct) PMID:19809516
- Gli3 (GLI-Kruppel family member GLI3): acts upstream of or within, IGI with Ptch1 (occurs in primitive collecting duct) PMID:19809516
- Glis2 (GLIS family zinc finger 2): acts upstream of or within, IMP (occurs in metanephros) PMID:17618285

Further genes annotated to more specific terms (47):
Sall1, Osr1, Nphs2, Ext1, Podxl, Gdnf, Asxl1, Pdgfb, Mtss1, Basp1, Ptpro, Cd24a, Hs3st3b1, Prom1, Tshz3, Hs3st3a1, Smo, Wnt4, Ampd2, Wt1, Hes1, Iqgap1, Edn1, Lamb2, Foxc2,
Notch2, Grem1, Magi2, Mef2c, Cd34, Foxj1, Acta2, Pax8, Nphs1, Cd2ap, Amer1, Tcf21, Notch1, Jag1, Stat1, Pax2, Myo1e, Pou3f3, Ednra, Six2, Gpr4, Klf15
